Organism: Homo sapiens
Source: ChEA3 tissue library, retina
Content: genes co-expressed with the factor in samples of this tissue

Co-expressed genes (300):
EBNA1BP2 SNRPB G0S2 AP1S1 ZBTB45P1 TK1 PTX3 KRT8P14 ARPC5L MRPS34 TXN RP11-134G8.6 CENPN PMAIP1 DCUN1D5 SERPINH1P1 YARS2 SHMT2 CDKN2A RAN IER5 TREX2 BOLA2 ALYREF RPL13P12
NOP16 IKBKGP1 CTU1 YDJC KRT8P9 TIMM8A KRT8P8 KMT5AP1 AC005795.1 RPL7P46 KRT8P43 PNP EFHD2 PDF ZNF622 CTD-2666L21.2 AC073610.5 DKK1 CCNQ BIRC5 MRPL11 ELMO3 RP11-691N7.6 HOXC8 KRT8P36
KRT8P3 EMC8 RP3-461F17.3 RPL35P2 NKX2-1 RP11-79P5.10 LSM4 KRT8P35 GLRX3 GSTO1 DCTPP1 RPL35P1 EIF6 CTA-351J1.1 MRTO4 NUP37 HNRNPCP2 RPS10P5 RP3-375P9.2 AL021546.6 RP11-324J13.1 PFDN2 EIF4A1P9 ATF1 PTTG1
RP11-159H3.1 LDHBP2 MRPL17 CTNNA1P1 FHP1 NKX2-8 FADD YRDC BANF1P3 ACTG1P11 ACTG1P2 RP11-383G10.3 RP11-296P7.4 UQCC4 DDX54 KRT8P5 RPL17P33 KRT8P11 RPSAP45 ATG101 CARD11 RPL7P48 KRT8P48 RP1-40G4P.1 PA2G4P2
MAFK TFB2M RPL29P12 RP11-140L24.4 AC091492.2 ZG16B KRT8P25 KRT18P65 RPL7P19 ACTBP2 ELOBP2 KRT18P44 KRT8P24 RPL22L1 RP11-429H5.1 RPS2P35 RPL21P75 AC090498.1 KRT18P18 CTD-2116N17.1 RPL12P35 RPS3AP39 RPSAP8 NIP7 AP000281.1
HSPD1P7 KRT8P7 UBE2SP1 PSME2P2 RP11-74C1.2 KRT18P1 PSMA7 NPM1P12 RP11-630I5.1 GTPBP6 DTYMK KRT8P20 RPLP0P11 RP11-193H5.2 NOP2 RNASEK-C17orf49 RPL12P19 RUVBL2 BTF3P2 IFRD2 PSAT1P1 RPSAP17 RP11-983G14.3 RP11-219G10.1 RP11-214N16.2
RPL7AP34 HNRNPCP4 RPSAP12 EIF4A1P4 SIAE RPS8P10 RP11-114H7.1 RPS26P54 RP11-169K16.8 RPL13AP3 ARPC1B RP11-627K11.1 RP11-3D23.1 BZW1 HOXC6 RP11-553P9.1 RP11-564A8.4 RPSAP29 TRIP13 RPL6P27 HOXA3 RPSAP49 RPS7P14 RPSAP46 KRT8P13
RP11-824M15.3 UBL4A KRT18P16 CTC-260F20.3 MSNP1 RPSAP1 RPSAP10 PRMT3 KRT8P49 LDHAP4 PRELID1 KRT8P42 E2F4 GAPDHP73 MRPL4 AC017083.2 RP5-878I13.1 TNIP2 GAPDHP58 RPSAP19 RPL7P26 SFTA3 RPL13AP6 EEF1B2P3 PPIAL4C
RP1-102E24.1 RP11-69L16.5 KRT18P38 IPO8P1 PCLAF TOR1A GRK6 TOMM34 RPS2P48 PWP2 KRT18P11 EIF5AL1 RPL37P2 RPL15P2 KRT8P31 KRT8P45 RP11-397E7.1 HSP90AA4P LDHAP7 PPIA RP11-734J24.1 PTCD1 RP11-297L17.6 MYL12AP1 RPS7P10
MRM3 PKMP5 CSTF2 PSMC1P2 HMBS RP11-745A24.2 SRP72P1 MRPL51 KRT8P1 RP11-392P7.1 RP11-372E1.1 RPL3P7 RPSAP61 RP1-37E16.12 KRT8P2 RP11-475C16.1 AC006386.1 AC012005.1 RPSAP4 RNASEH2A HNRNPA1P35 RP11-730G20.2 RPS3AP43 NPM1P18 RPL4P1
CTC-484M2.1 RP11-516A11.1 RP11-212P7.1 HMGB1P20 EEF1A1P25 PPP1R14BP2 RRP12 SERTAD1 RPL23AP37 BZW1P1 RPSAP55 KRT8P33 CDC20 CKS1B RPSAP11 NME2P1 AC005480.1 RP11-183G22.1 RPS2P2 RP11-438N5.2 RP11-570P14.1 PUS1 RPL7AP38 SETP21 RP11-12M9.3
RPL10AP6 PPIAP21 RPSAP63 RPL27AP5 AC139143.2 ANXA2P3 HINT3 RNF166 TUBBP2 EEF1A1P4 CTA-215D11.4 SPINDOC RPL21P33 NFU1P1 RPL12P33 BUD31 AC093107.7 RP11-16L9.1 ANXA2P2 RPSAP47 TXNRD1 YWHAEP5 RPSAP69 BTF3P10 LSMEM2

Transcription factor: HES7 (hes family bHLH transcription factor 7)
